Organism: Homo sapiens
Source: Harmonizome dataset HMDB Metabolites of Enzymes
Set type: metabolite
Association: protein-metabolite associations by manual literature curation
Measurement: association by literature curation

Genes (120):
- DGKB (diacylglycerol kinase beta)
- PLCH2 (phospholipase C eta 2)
- STAC (SH3 and cysteine rich domain)
- PGS1 (phosphatidylglycerophosphate synthase 1)
- TRPC6 (transient receptor potential cation channel subfamily C member 6)
- CHPT1 (choline phosphotransferase 1)
- LIPE (lipase E, hormone sensitive type)
- PRKCE (protein kinase C epsilon)
- MOGAT2 (monoacylglycerol O-acyltransferase 2)
- DGKD (diacylglycerol kinase delta)
- PRKCH (protein kinase C eta)
- KSR1 (kinase suppressor of ras 1)
- DGKA (diacylglycerol kinase alpha)
- PLEKHM3 (pleckstrin homology domain containing M3)
- BRAF (B-Raf proto-oncogene, serine/threonine kinase)
- PLCG1 (phospholipase C gamma 1)
- DGKG (diacylglycerol kinase gamma)
- DGKK (diacylglycerol kinase kappa)
- PLCE1 (phospholipase C epsilon 1)
- PNLIPRP3 (pancreatic lipase related protein 3)
- DGKH (diacylglycerol kinase eta)
- DAGLB (diacylglycerol lipase beta)
- PRKCD (protein kinase C delta)
- STAC3 (SH3 and cysteine rich domain 3)
- PDZD8 (PDZ domain containing 8)
- LIPC (lipase C, hepatic type)
- SGMS1 (sphingomyelin synthase 1)
- CIT (citron rho-interacting serine/threonine kinase)
- TRPC3 (transient receptor potential cation channel subfamily C member 3)
- PRKCQ (protein kinase C theta)
- VAV1 (vav guanine nucleotide exchange factor 1)
- RAPGEF2 (Rap guanine nucleotide exchange factor 2)
- PLCZ1 (phospholipase C zeta 1)
- GAL3ST1 (galactose-3-O-sulfotransferase 1)
- PLCB3 (phospholipase C beta 3)
- ROCK2 (Rho associated coiled-coil containing protein kinase 2)
- RASGRP2 (RAS guanyl releasing protein 2)
- PLEKHM1 (pleckstrin homology and RUN domain containing M1)
- CDC42BPB (CDC42 binding protein kinase beta)
- PRKCB (protein kinase C beta)
- GMIP (GEM interacting protein)
- LIPG (lipase G, endothelial type)
- PRKD3 (protein kinase D3)
- PNPLA4 (patatin like domain 4, phospholipase and triacylglycerol lipase)
- VAV2 (vav guanine nucleotide exchange factor 2)
- CHN2 (chimerin 2)
- PLCD4 (phospholipase C delta 4)
- PLCB4 (phospholipase C beta 4)
- MYO9A (myosin IXA)
- DGKE (diacylglycerol kinase epsilon)
- LIPF (lipase F, gastric type)
- DGAT2L6 (diacylglycerol O-acyltransferase 2 like 6)
- PITPNM1 (phosphatidylinositol transfer protein membrane associated 1)
- MOGAT1 (monoacylglycerol O-acyltransferase 1)
- MOGAT3 (monoacylglycerol O-acyltransferase 3)
- PNLIPRP2 (pancreatic lipase related protein 2 (gene/pseudogene))
- KSR2 (kinase suppressor of ras 2)
- CDIPT (CDP-diacylglycerol--inositol 3-phosphatidyltransferase)
- DGAT2 (diacylglycerol O-acyltransferase 2)
- AWAT1 (acyl-CoA wax alcohol acyltransferase 1)
- PLPP2 (phospholipid phosphatase 2)
- MYO9B (myosin IXB)
- CDC42BPA (CDC42 binding protein kinase alpha)
- PLCB2 (phospholipase C beta 2)
- TNS2 (tensin 2)
- PNLIPRP1 (pancreatic lipase related protein 1)
- CDS1 (CDP-diacylglycerol synthase 1)
- PRKD1 (protein kinase D1)
- AKAP13 (A-kinase anchoring protein 13)
- PCYT1A (phosphate cytidylyltransferase 1A, choline)
- VAV3 (vav guanine nucleotide exchange factor 3)
- RACGAP1 (Rac GTPase activating protein 1)
- PLCD3 (phospholipase C delta 3)
- DGKQ (diacylglycerol kinase theta)
- ARHGAP45 (Rho GTPase activating protein 45)
- DGKZ (diacylglycerol kinase zeta)
- UNC13B (unc-13 homolog B)
- PNLIP (pancreatic lipase)
- PLPP3 (phospholipid phosphatase 3)
- STAC2 (SH3 and cysteine rich domain 2)
- PRKCI (protein kinase C iota)
- PLEKHM1P1 (pleckstrin homology and RUN domain containing M1 pseudogene 1)
- ARHGEF28 (Rho guanine nucleotide exchange factor 28)
- ARHGEF2 (Rho/Rac guanine nucleotide exchange factor 2)
- PNPLA2 (patatin like domain 2, triacylglycerol lipase)
- RASGRP1 (RAS guanyl releasing protein 1)
- DEF8 (differentially expressed in FDCP 8 homolog)
- PRKCG (protein kinase C gamma)
- CDC42BPG (CDC42 binding protein kinase gamma)
- UNC13C (unc-13 homolog C)
- PLCD1 (phospholipase C delta 1)
- SNTG1 (syntrophin gamma 1)
- PNPLA3 (patatin like domain 3, 1-acylglycerol-3-phosphate O-acyltransferase)
- DGKI (diacylglycerol kinase iota)
- PLPP1 (phospholipid phosphatase 1)
- UNC13A (unc-13 homolog A)
- PLCB1 (phospholipase C beta 1)
- RASSF5 (Ras association domain family member 5)
- DGAT1 (diacylglycerol O-acyltransferase 1)
- RAF1 (Raf-1 proto-oncogene, serine/threonine kinase)
- PRKCZ (protein kinase C zeta)
- ARHGAP29 (Rho GTPase activating protein 29)
- ARAF (A-Raf proto-oncogene, serine/threonine kinase)
- RASGRP3 (RAS guanyl releasing protein 3)
- PLCG2 (phospholipase C gamma 2)
- PLCH1 (phospholipase C eta 1)
- SGMS2 (sphingomyelin synthase 2)
- DAGLA (diacylglycerol lipase alpha)
- TRPC7 (transient receptor potential cation channel subfamily C member 7)
- PRKD2 (protein kinase D2)
- RASSF1 (Ras association domain family member 1)
- AWAT2 (acyl-CoA wax alcohol acyltransferase 2)
- CDS2 (CDP-diacylglycerol synthase 2)
- LPL (lipoprotein lipase)
- AGK (acylglycerol kinase)
- PRKCA (protein kinase C alpha)
- CHN1 (chimerin 1)
- CEL (carboxyl ester lipase)
- ROCK1 (Rho associated coiled-coil containing protein kinase 1)
- RASGRP4 (RAS guanyl releasing protein 4)

Gene set: DG(18:2(9Z,12Z)/18:4(6Z,9Z,12Z,15Z)/0:0)
Link: http://www.hmdb.ca/metabolites/HMDB07251
